Set: layer 4 of RSC
Species: Mus musculus (genes given as human orthologs)
Database: Harmonizome dataset Allen Brain Atlas Adult Mouse Brain Tissue Gene Expression Profiles
Set type: tissue
Association: gene-tissue associations by differential expression of gene across tissues
Measurement: gene expression by in situ hybridization

High expression (531):
BAIAP2L2, OR6F1, CERCAM, GLB1L2, HOXC10, HP1BP3, AGBL1, PPID, RPH3AL, ACSM4, GNG12, GXYLT2, GPD2, NSMCE4A, SAMD7, DDX19A, FERD3L, OR2T1, TMOD4, CCDC27, PDLIM1, ARF1, CRYZL1, SSMEM1, ARTN,
LRRC8B, ADAM17, KNSTRN, TMBIM4, SLC25A45, OVCH2, NKAP, CCL4, FLT3LG, TNNI3K, GPI, DUSP23, RTF2, RPE65, TOP2B, CDRT4, SEPTIN5, SIRT1, UBXN2B, OSBPL10, CNTN3, PRPF38A, POLA2, BNIP3L, E2F8,
PRSS16, ZNF641, KHDRBS3, NAA20, MFSD2B, LOC102723545, ZC3H14, MET, BMP8A, TMEM236, CYTL1, POLR2C, ANKRD22, OR6A2, DNAJB8, KBTBD2, RGS18, OSBPL11, ANKRD17, EPHA5, CCNYL1, UNCX, DNAH14, CLDN9, ZBTB33,
NLRP6, DHTKD1, SPIB, VPS26A, UBE2I, TBX4, CHL1, XKR7, HDAC4, IFT54, MEMO1, SDR42E1, ATP1A1, RBL1, BLNK, PACS1, NR3C1, CCN1, RSF1, CRYL1, TANC2, HSD17B6, CD34, MYSM1, ALDOA,
CRX, AGGF1, DPPA2, ZNF560, TAF9, DYNLL1, PCNA, SLC30A7, IGDCC3, LRRC56, HCAR1, CTSG, PLA2G2D, PHETA2, NFYA, PHC1, SKAP2, NRAS, MCM7, TERF2, MAP3K5, YKT6, MSH4, DTYMK, PRG2,
RAB28, ACOT12, GTF2H4, MAPK10, NEURL1B, PABPN1L, RXFP1, MPHOSPH6, FHIP1B, POLR3C, FIZ1, DDX42, ATP2B1, PRKCZ, ACTG2, IFRD2, TRPV6, PTP4A2, FEZF2, GALR3, CD6, TENT2, ARFIP2, AKT3, G3BP2,
GOSR1, HARBI1, DTWD1, PRRG1, FBXL3, RXRB, UBE2W, THRA, ARNT, RAB20, SLAMF6, EYA4, NDEL1, RP9, RAB26, AMMECR1L, CDC25C, RHCG, PIP5K1C, ZAR1, DLG1, RNF207, FBXL20, ALPK2, DNM1L,
PPP4R3B, IL31RA, PKNOX2, RDH10, CDK2, PCDHA5, KLHL42, CRLS1, XPOT, PXDN, PHAF1, ZNF729, LAMC2, MGRN1, NCALD, YPEL1, HOXA5, AHRR, ARX, RIMBP2, FNDC11, DDX25, ZBTB43, GDF7, EPHB6,
PSD3, CST6, TBC1D24, DKK3, EFHD2, CHSY3, PTK2, SLC4A10, TCTN3, WDR4, HOXD13, MRPL55, SERINC1, ZMIZ2, HAUS7, SH3GL3, DEF6, LEMD3, GLOD5, ANKLE2, ELF2, MAPK8, DCLK1, POU5F1, SLC60A1,
ABCB6, ZDHHC24, CEP170B, CD8A, UCHL5, VTI1A, LHX2, ARFGAP3, CDKL5, THBS4, ANKRD33B, DPY30, IRF5, LRRC25, LY6G5B, FAM110D, LINGO1, TLE3, POLI, CHMP1A, GRAMD1B, APH1A, ST6GALNAC6, COX4I2, TRIM59,
SYN1, TLE4, PRRT3, WDSUB1, SUN1, SCO1, CHIT1, PITX3, KLC3, SNCB, CRNKL1, RAD51C, KCNIP3, KLK7, EFR3A, PPP1R17, EFCAB6, OR51I2, FANCL, ELL2, ZNF428, COA5, SLC8B1, C8orf34, SH3GL2,
SIRPA, ADAMTS9, ADD1, MACROD2, GAL3ST3, ATP6V1G2, TRAPPC3L, VPS72, FGF4, CSRP3, ATP12A, RELL1, CCKBR, SPMIP10, SEMA3E, GRPR, HMGCR, FBLN2, RYK, CD3E, CTPS2, ABRA, MTERF2, ZNF655, NEIL3,
STAG1, AGPAT2, DOK5, RPGRIP1, ZNF593, MYO9B, DSN1, B3GALT2, P2RY6, TRIO, STX1A, GALNT9, MED9, ITIH1, CHEK1, VPS37B, SNAI2, SUMO2, DSC3, IL20RB, IL1RAPL2, GRM3, TMEM178A, YPEL3, GRIK3,
POLE, ARL4D, KLF5, TET3, PCDHB4, ATRIP, AP3B2, ASAP1, CNNM3, TLX1, LHX4, CASP7, ZNF597, GSC2, CIBAR1, SH3BP5L, NOAZFP, UBE2E1, NUP62, IGFN1, RHBG, ANKRA2, CA5B, TDRD6, LYG1,
FMR1, SMARCC1, BTBD8, STARD6, TNPO3, CCND1, BMP3, ACTR1B, SYNJ1, CCAR2, TM9SF2, ENTREP2, ARHGEF7, DENND1C, CALHM4, CPS1, SLC6A7, SPTBN4, HES1, PODNL1, MED1, RGS3, ZNF846, NAGK, ING2,
MAMSTR, ADAM12, VOPP1, SNRNP27, TNFAIP3, GRIA2, ACAD10, RGS12, SATB1, COL5A1, SLMAP, ENY2, IL12B, SBDS, CLDN8, EMP3, NCAPH2, KLF9, SNX18, ITGB3, NMD3, KLF13, SLC1A5, WHR1, PODN,
CXorf65, KIF2A, PTBP3, IQGAP3, POU2F2, OR52I2, MRPS24, SFRP5, TEX264, POLR1H, TIMM8B, ACTR6, FDX1, BNIP1, TNFAIP2, RPRM, STRC, LRRC19, MDP1, ATF7, ZKSCAN2, ERGIC1, MEF2C, TTC9B, DDX54,
CSF3R, GNB1L, SLITRK1, BHLHE40, GNPDA1, RNF212, UNC50, SLC25A21, ENOPH1, CNBP, CYB561D1, CFAP119, SLC2A10, NKAIN3, GPR137C, CDH20, GRIA3, NPL, PRKAA2, SNAI1, MMP17, GJB3, CLEC4F, PLA2G15, BHLHA9,
NSG2, POU5F2, CTNND2, LMBRD2, TIMM10B, TRIB1, MYL2, OVOS2P, PDE1A, SPATA19, PPWD1, DR1, C1RL, SPATC1, TBCE, TRPC4AP, SPATA21, FNTB, CNEP1R1, AMELY, SETD3, ME3, RUBCN, NSD3, PRDM1,
NSD1, FLRT1, ZNF710, SYNJ2, DPEP3, CBR4, L3MBTL3, SART1, CHMP2B, SLC35B1, MAPK1, FCGR1A, NIFK, GTF3C4, SERPINB13, ZNF112, BLK, NETO2, ALG6, EED, CD84, PER1, HS6ST3, LAMB3, NBEA,
IER5, TGM5, SLC14A2, PEX12, FRMD6, MAP3K21, NR4A1, RLF, FANCD2, NMT1, EXOC3L1, LPCAT3, PAK5, NR4A3, ZNF274, GALNT14, TRIB2, ZNF239, LIMCH1, RPP25L, SNX15, CADM1, MIOS, DLGAP4, ZNF606,
ARHGAP26, EXD2, HPGDS, OLFM1, ATP13A1, TESMIN

Low expression (575):
TMF1, CCDC177, PKD2L2, SHLD1, CST8, TP53I13, GPR22, FAM221B, PRSS41, RIC8B, CDCA4, MIP, ISCU, TCEA3, ATP11C, SPO11, PKP4, C14orf39, CYP2E1, POLR2B, PLA1A, TRIP11, PIK3R4, WDR55, BATF3,
GSTCD, DNM2, CHORDC1, LRMDA, RLBP1, CHAF1A, MYCBPAP, DECR1, VPS50, CRYBG1, JAG1, PNP, ACADSB, FERMT3, PDGFRL, FFAR4, CCDC89, UVSSA, NOTO, SLC5A8, OC90, LRRC49, TSPAN7, SLC35A3, PRDM14,
OR10A2, TAPBP, PDE3A, SCPEP1, NHSL1, MS4A7, ADAMTS13, ANGEL2, ACTR5, ERI1, FBXO5, CHST7, PAX2, PPY, MAEL, UQCRC2, CYP1B1, VARS1, PDE6H, DNAJB4, PDCD2L, PRPSAP2, PDK4, LOC101929469, MAB21L2,
VSIG8, PLPP4, MYLK4, SPAG6, ADAM28, DOCK11, PAQR5, TMEM79, BCL2L12, TMEM231, RNF7, SLC38A10, DDX60, GP1BA, GNG7, COPB2, MEPCE, UPK3BL1, MRGPRE, LRRC61, MKNK1, TXNRD3, IFT122, SYCP2, KRT13,
LANCL3, OR11H6, RENBP, GHDC, PTBP2, WDR46, MCM8, FAM209B, PATL2, PSMG2, PIKFYVE, TRIM26, NSUN7, SPATA22, LOC101929327, EVX1, MEI4, NT5C1A, KIAA0040, CEP164, SLC4A9, MPND, CACFD1, SOX15, DNAJC19,
TKT, ERP27, FIG4, LARS2, ANGPTL4, CEP120, TRPM5, LIPH, ACTL7B, CTNNAL1, DCSTAMP, ZFP82, SPMIP3, TREX1, PAK2, GKAP1, PWP1, DYRK1A, ACOXL, CYP2C18, SNRNP48, COL9A1, FITM1, EML3, RBBP6,
NFATC2, MOK, PLD5, SULT1C3, ABHD4, TRIM50, BET1, PPP4C, MS4A2, SCN10A, C8orf58, ZFAND2B, SULT2B1, UBE2V2, TCN2, PCSK4, C20orf96, KBTBD3, PANX3, NAA80, NFATC1, SLC30A10, ZFAND2A, CFAP161, SBNO2,
OR52H1, TMEM204, TEX261, OSTC, USP39, EPAS1, OLIG3, EMC6, HEPHL1, MEGF11, STOML2, RBP3, LRP2, EFCC1, NOS2, TRMT10A, KNTC1, ENKUR, NUP210L, LRRC8C, ESPL1, TIRAP, ITPKB, DTD1, AAMP,
HAPSTR1, LRCOL1, KLHL32, ARMCX6, ZNF726, VGLL1, SLC38A1, CDR2, MZT2A, COL9A2, TAFA5, BNC2, TIMP3, OR2AG1, TRPM3, OVCA2, JKAMP, DSCC1, SLAMF7, FCAMR, VEPH1, FPGS, DFFA, REPS1, IL4I1,
AXL, GPRC5B, EBF3, PDC, GDPD4, METAP1, ZBTB25, TMBIM1, REEP4, NSG1, RASIP1, GLO1, EBP, SLC24A4, SLC25A25, SPR, TTLL12, AAR2, LSM2, DCLRE1B, TMEM53, SPAG7, ANKDD1B, ZFHX3, KCTD21,
CCR10, CALR3, B4GALNT2, FBP1, ABCG2, CLEC4D, FASTKD3, ECH1, RAD50, ABCA2, NEK5, HLTF, ZBTB5, NAT1, FBXW2, ARPC2, ARMC7, PLEKHM3, ZFP69, TRNT1, C1orf74, MAPKBP1, KDF1, CLPTM1, SLC16A8,
PIGY, PEX6, MTR, CENPU, CTNS, CATSPERD, NAPEPLD, PAQR6, GEMIN5, TOP3A, PNPLA5, TSLIG1, ADAMDEC1, CFAP300, ZNF23, RPP30, GPAT2, TBX21, CASKIN2, BPHL, ZNF462, MYL9, BCAR1, CPSF2, RPL13,
C20orf141, ADI1, RAB32, OAS1, DMWD, CNIH2, ENPP4, FAH, HDDC2, TMED10, PTTG1IP, WDR35, ADAT1, CDC50B, SPTSSA, PAPPA2, SEC24C, UBE2Q2, KIRREL2, LMOD2, ECSIT, KCTD9, NBAS, HACL1, MOSMO,
RAB21, TNIP3, RTP1, AXIN1, ARMC3, PARVA, SLC25A17, AMACR, PIEZO2, EMC10, CD177, CCDC127, PENK, ACCS, HADHA, DCTD, CLEC10A, INPP5A, SFT2D2, ZSWIM2, MESD, SLC2A1, IBTK, TEDDM1, ASB14,
CNIH1, PRSS42P, TMEM143, LAMP2, KPNA7, A3GALT2, TCF7L1, TRARG1, BCL6B, MED28, SMS, ZC3H11D, DYNC1H1, RNASE4, DPM3, H3C8, IZUMO1R, HSD17B2, ARRDC5, OASL, RHOB, SERPINA3, STYXL1, LRSAM1, SPATS2,
PCYOX1L, PAQR7, TGDS, IGBP1, RUSF1, C16orf54, FABP5, NID2, NUP93, DCUN1D4, TMEM186, TSEN15, DTWD2, ACADS, CISD2, CFAP54, ADAMTS6, SETD7, SNAPC4, TMEM260, MTTP, ITGA9, TPST2, SERTAD4, ARHGAP36,
SHE, CDKAL1, ZBTB7B, RGCC, ERCC4, SLC26A5, PLEKHA1, KLHL24, COQ7, RNASEH2A, IFNGR1, METTL15, HGS, NANS, FGD5, TFPI, GDPGP1, CAVIN3, VSIG10, ADH1C, PI4K2B, TMIGD1, RIT1, NANOS1, POU4F1,
PRDM9, SACK1E, ITGAL, UBE2V1, MGP, PGK1, CD8B, CD74, DERL3, EXOSC3, HHAT, GTF2I, LRAT, ATOX1, TMC4, RAD51B, ARL6IP6, SNED1, CHST3, DNAAF11, FHIP2A, HEXIM2, CAT, RASSF9, DPP6,
CIB1, ZNF217, EGFL8, HPN, MAP3K4, SLC38A9, SPP1, CREB3L1, CDC27, FXR1, USP50, BCS1L, SERPINB2, UPK3B, TMEM106C, POF1B, NRG3, RBM5, NEXN, THUMPD1, NIPA2, GCH1, PPT2, TBC1D12, MEOX2,
ZMPSTE24, HCK, ZC2HC1C, FMO5, SERPIND1, SRPRB, NTF4, TEDC1, REG1B, NECAP1, PALS1, COLEC11, KASH5, ARHGAP22, SIGIRR, RBBP5, FBXO8, TAMM41, ERICH6B, RPP21, ANGEL1, TMEM26, MMEL1, DRAXIN, ZCCHC4,
GLB1L, EZH1, AHSG, ZFAND5, PRAF2, RASSF2, SFRP2, UQCRC1, B3GNT2, GPN3, MAB21L4, PRDX5, MAP7D3, CD248, METTL21A, DNHD1, TMEM176A, QNG1, STX18, TOP1MT, CRYGD, CHPT1, RASEF, PHACTR3, CLDN2,
LIPI, CCDC34, ENTPD2, EIF4EBP3, ZNF627, MYLK, RTL3, GPATCH11, CHD7, C1orf50, EIF2B3, TBC1D9B, PUF60, TYRP1, DDX52, BMX, ADGRG1, ADAMTS10, MARK4, MMP10, BEND3, FZD8, LAMTOR4, ANAPC1, SEPHS1,
SRD5A3, PCMTD1, IL27RA, ZNF454, STAG2, SERPINB1, KIZ, PPIH, MMP15, VWF, ERVFRD-1, LDLR, ASB10, SUPV3L1, NSUN2, TMEM67, TSPAN8, TIGD3, TRIM68, UBQLNL, NDNF, SLBP, HOXC8, MSANTD3, PCYT2
